# synaptic vesicle transport (GO:0048489)

Organism: Rattus norvegicus
Source: miEAA, GO Annotations indirect mature

microRNAs (1):
- rno-miR-200a-3p
